Transcription factor: Arntl (basic helix-loop-helix ARNT like 1) (part 4 of 4)
Species: Mus musculus
Database: TFLink, small- and large-scale evidence

Targets, continued:
Sgf29, Sgk1, Sgk2, Sgk3, Sgms1, Sgms2, Sgo1, Sgo2, Sgpl1, Sgpp1, Sgpp2, Sgsh, Sgsm2, Sgsm3, Sgta, Sgtb, Sh2b1, Sh2b2, Sh2b3, Sh2d4a, Sh2d6, Sh3bgrl, Sh3bgrl2, Sh3bgrl3, Sh3bp1,
Sh3bp2, Sh3bp4, Sh3bp5, Sh3bp5l, Sh3d19, Sh3gl1, Sh3gl2, Sh3glb1, Sh3pxd2a, Sh3pxd2b, Sh3rf3, Sh3tc1, Sh3yl1, Shank3, Sharpin, Shb, Shc1, Shc2, Shcbp1, Shcbp1l, Shf, Shfl, Shisa4, Shisa5, Shisa7,
Shkbp1, Shld1, Shld2, Shmt1, Shoc2, Shpk, Shprh, Shq1, Shroom2, Shroom3, Siae, Siah1a, Siah1b, Siah2, Sidt2, Sigirr, Sigmar1, Sik1, Sik2, Sik3, Sike1, Sil1, Sim2, Simc1, Sin3a,
Sin3b, Sinhcaf, Sipa1, Sipa1l1, Sipa1l3, Sir2l1, Siral2, Sirt1, Sirt2, Sirt3, Sirt4, Sirt6, Sirt7, Siva1, Six1, Six4, Six5, Ska3, Skap2, Ski, Skic2, Skic3, Skic8, Skil, Skor1,
Skp1, Skp2, Slain2, Slamf8, Slamf9, Slbp, Slc10a1, Slc10a2, Slc10a3, Slc10a5, Slc10a6, Slc10a7, Slc11a2, Slc12a2, Slc12a4, Slc12a5, Slc12a6, Slc12a7, Slc12a8, Slc12a9, Slc13a2, Slc13a3, Slc13a4, Slc13a5, Slc15a3,
Slc15a4, Slc15a5, Slc16a1, Slc16a10, Slc16a12, Slc16a13, Slc16a14, Slc16a2, Slc16a3, Slc16a5, Slc16a6, Slc17a1, Slc17a2, Slc17a3, Slc17a5, Slc17a8, Slc17a9, Slc18a1, Slc18a3, Slc18b1, Slc19a1, Slc19a2, Slc1a1, Slc1a2, Slc1a4,
Slc1a5, Slc1a7, Slc20a1, Slc20a2, Slc22a1, Slc22a12, Slc22a15, Slc22a21, Slc22a23, Slc22a27, Slc22a4, Slc22a5, Slc22a7, Slc23a1, Slc23a2, Slc23a4, Slc24a2, Slc24a3, Slc24a4, Slc25a1, Slc25a10, Slc25a11, Slc25a12, Slc25a13, Slc25a14,
Slc25a16, Slc25a17, Slc25a19, Slc25a2, Slc25a20, Slc25a21, Slc25a22, Slc25a23, Slc25a25, Slc25a26, Slc25a27, Slc25a28, Slc25a29, Slc25a3, Slc25a30, Slc25a32, Slc25a33, Slc25a34, Slc25a35, Slc25a36, Slc25a39, Slc25a4, Slc25a40, Slc25a42, Slc25a44,
Slc25a45, Slc25a46, Slc25a47, Slc25a48, Slc25a5, Slc25a51, Slc25a53, Slc26a1, Slc26a11, Slc26a2, Slc26a5, Slc26a6, Slc27a1, Slc27a2, Slc27a3, Slc27a4, Slc27a5, Slc27a6, Slc29a1, Slc29a2, Slc29a3, Slc29a4, Slc2a1, Slc2a13, Slc2a2,
Slc2a3, Slc2a4, Slc2a5, Slc2a6, Slc2a8, Slc2a9, Slc30a1, Slc30a3, Slc30a4, Slc30a5, Slc30a7, Slc30a9, Slc31a1, Slc31a2, Slc33a1, Slc33a2, Slc34a2, Slc35a1, Slc35a2, Slc35a3, Slc35a4, Slc35a5, Slc35b1, Slc35b2, Slc35b3,
Slc35b4, Slc35c1, Slc35d1, Slc35d2, Slc35e1, Slc35e2, Slc35e3, Slc35e4, Slc35f5, Slc35f6, Slc35g1, Slc35h1, Slc36a1, Slc36a4, Slc37a1, Slc37a3, Slc37a4, Slc38a10, Slc38a12, Slc38a2, Slc38a3, Slc38a7, Slc38a9, Slc39a1, Slc39a10,
Slc39a11, Slc39a13, Slc39a14, Slc39a3, Slc39a4, Slc39a6, Slc39a7, Slc39a8, Slc39a9, Slc3a2, Slc40a1, Slc41a1, Slc41a2, Slc41a3, Slc43a1, Slc43a2, Slc44a1, Slc44a3, Slc44a5, Slc45a1, Slc45a3, Slc45a4, Slc46a1, Slc46a3, Slc47a1,
Slc48a1, Slc49a3, Slc49a4, Slc4a1, Slc4a1ap, Slc4a2, Slc4a8, Slc50a1, Slc51b, Slc52a2, Slc52a3, Slc5a11, Slc5a3, Slc5a5, Slc5a6, Slc60a1, Slc60a2a, Slc60a2b, Slc61a1, Slc66a1, Slc66a2, Slc66a3, Slc67a1, Slc67a2, Slc68a1,
Slc68a2, Slc6a12, Slc6a13, Slc6a16, Slc6a17, Slc6a19, Slc6a2, Slc6a20a, Slc6a21, Slc6a4, Slc6a6, Slc6a9, Slc71a2, Slc72a1, Slc75a1, Slc7a1, Slc7a15, Slc7a2, Slc7a5, Slc7a6os, Slc7a7, Slc7a8, Slc8b1, Slc9a1, Slc9a2,
Slc9a3, Slc9a4, Slc9a5, Slc9a6, Slc9a7, Slc9a8, Slc9b2, Slc9d1, Slco1a1, Slco1a7, Slco1a8, Slco1b2, Slco2a1, Slco2b1, Slco4a1, Slco4c1, Slf1, Slf2, Slfn1, Slfn2, Slfn4, Slfn9, Slirp, Slmap, Slpi,
Sltm, Slu7, Slx1b, Slx4, Slx4ip, Slx9, Smad1, Smad2, Smad3, Smad4, Smad5, Smad6, Smad7, Smad9, Smagp, Smap2, Smarca4, Smarca5, Smarcal1, Smarcb1, Smarcc1, Smarcc2, Smarcd1, Smarcd2, Smarcd3,
Smarce1, Smbd1, Smc1a, Smc1b, Smc2, Smc3, Smc4, Smc5, Smc6, Smchd1, Smco4, Smcr8, Smdt1, Smg1, Smg5, Smg6, Smg8, Smg9, Smim1, Smim10l1, Smim10l2a, Smim12, Smim13, Smim14, Smim19,
Smim24, Smim29, Smim30, Smim33, Smim35, Smim7, Smim8, Smlr1, Smn1, Smndc1, Smo, Smoc1, Smok2a, Smok2b, Smox, Smpd1, Smpd2, Smpd3, Smpd5, Smpdl3a, Sms, Smtn, Smtnl2, Smu1, Smurf1,
Smurf2, Smyd2, Smyd3, Smyd4, Smyd5, Snai1, Snai2, Snai3, Snap23, Snap25, Snap29, Snap47, Snapc1, Snapc2, Snapc3, Snapc4, Snapc5, Snapin, Snca, Sncaip, Sncb, Snd1, Sned1, Snf8, Snhg16,
Snip1, Snn, Snph, Snrk, Snrnp200, Snrnp25, Snrnp27, Snrnp35, Snrnp40, Snrnp48, Snrnp70, Snrpa, Snrpa1, Snrpb, Snrpc, Snrpd1, Snrpd2, Snrpd3, Snrpe, Snrpg, Snta1, Sntb1, Sntb2, Sntg1, Sntg2,
Snu13, Snupn, Snw1, Snx1, Snx10, Snx11, Snx12, Snx13, Snx14, Snx15, Snx16, Snx17, Snx18, Snx19, Snx2, Snx21, Snx24, Snx25, Snx27, Snx29, Snx3, Snx30, Snx31, Snx32, Snx33,
Snx4, Snx5, Snx6, Snx8, Snx9, Soat1, Soat2, Socs1, Socs2, Socs3, Socs4, Socs5, Socs6, Socs7, Sod1, Sod2, Sohlh2, Son, Sorbs2, Sorbs3, Sorcs2, Sord, Sorl1, Sort1, Sos1,
Sos2, Sowahb, Sowahc, Sox12, Sox13, Sox14, Sox21, Sox5, Sox6, Sox7, Sox8, Sp1, Sp140l2, Sp3, Sp4, Sp5, Sp6, Spa17, Spaca6, Spaca7b, Spag1, Spag16, Spag4, Spag5, Spag7,
Spag9, Spart, Spast, Spata13, Spata16, Spata17, Spata18, Spata19, Spata2, Spata24, Spata2l, Spata31e2, Spata32, Spata33, Spata6l, Spata7, Spats2l, Spc24, Spc25, Spcs1, Spcs2, Spcs3, Spdl1, Spdye4b, Specc1,
Specc1l, Spef1, Spg11, Spg7, Sphk1, Sphk2, Spi1, Spice1, Spin1, Spindoc, Spink10, Spink4, Spint2, Spire2, Spmap2l, Spmip10, Spmip2, Spmip7, Spns1, Spns2, Spns3, Spo11, Spock1, Spon1, Spop,
Spopl, Spout1, Spp1, Spp2, Sppl2b, Sppl3, Spr, Spred1, Spred2, Spred3, Spring1, Sprr2a1, Sprr2a3, Sprtn, Spry1, Spry2, Spry4, Spryd3, Spryd4, Spryd7, Spsb1, Spsb2, Spsb3, Spsb4, Sptan1,
Sptb, Sptbn1, Sptbn4, Sptlc1, Sptlc2, Sptssa, Sptssb, Spty2d1, Sqle, Sqor, Sqstm1, Sra1, Srcap, Srcin1, Srd5a1, Srd5a3, Srebf1, Srebf2, Srek1ip1, Srf, Srfbp1, Srgap1, Srgap2, Srgap3, Sri,
Srl, Srm, Srms, Srp14, Srp19, Srp68, Srp72, Srp9, Srpk2, Srpra, Srprb, Srr, Srrd, Srrm1, Srrm2, Srrm3, Srrm4, Srrt, Srsf1, Srsf11, Srsf2, Srsf3, Srsf4, Srsf5, Srsf6,
Srsf7, Srsf9, Srxn1, Ss18, Ss18l1, Ss18l2, Ssb, Ssbp1, Ssbp2, Ssbp3, Ssbp4, Ssc4d, Ssc5d, Ssh2, Ssh3, Ssmem1, Ssna1, Sspn, Sspo, Ssr1, Ssr2, Ssr3, Ssr4, Ssrp1, Sstr2,
Ssu72, Ssx2ip, St13, St18, St3gal2, St3gal3, St3gal4, St3gal5, St3gal6, St6gal1, St6galnac2, St6galnac3, St6galnac4, St6galnac6, St7, St7l, St8sia1, St8sia3, St8sia4, St8sia5, Stab2, Stag1, Stag2, Stag3, Stam,
Stam2, Stambpl1, Stap1, Stap2, Stard10, Stard13, Stard3nl, Stard4, Stard5, Stard6, Stard7, Stard9, Stat3, Stat5a, Stat5b, Stat6, Stau1, Stau2, Stc1, Steap1, Steap3, Steap4, Stil, Stim1, Stim2,
Stimate, Stip1, Stk10, Stk11, Stk11ip, Stk16, Stk17b, Stk25, Stk3, Stk32c, Stk33, Stk35, Stk36, Stk38, Stk38l, Stk39, Stk4, Stk40, Stkld1, Stmn1, Stn1, Stom, Stoml1, Stoml2, Ston1,
Ston2, Stox1, Stox2, Stpg1, Stpg2, Stpg3, Stra6, Stra6l, Strada, Stradb, Strap, Strbp, Strc, Strip1, Strn3, Strn4, Stt3a, Stt3b, Stub1, Stum, Stx12, Stx16, Stx18, Stx1a, Stx2,
Stx4a, Stx5a, Stx6, Stx7, Stx8, Stxbp1, Stxbp2, Stxbp3, Stxbp4, Stxbp5, Stxbp5l, Stxbp6, Styx, Styxl1, Sub1, Sucla2, Suclg1, Suclg2, Sucnr1, Suco, Suds3, Sufu, Sugct, Sugp2, Sugt1,
Sulf2, Sult1a1, Sult1b1, Sult1c2, Sult2a8, Sult2b1, Sult5a1, Sumf1, Sumf2, Sumo2, Sumo3, Sun1, Sun2, Sun3, Suox, Supt16, Supt20, Supt3, Supt4a, Supt5, Supt6, Supt7l, Supv3l1, Surf1, Surf2,
Surf4, Surf6, Susd1, Susd2, Susd3, Susd4, Susd5, Susd6, Suv39h1, Suv39h2, Suz12, Sv2a, Sv2b, Svbp, Svil, Svip, Svop, Swap70, Swi5, Swsap1, Swt1, Sybu, Syce2, Sycn, Sycp2l,
Sycp3, Syde2, Syf2, Syk, Sympk, Syn1, Syn3, Syncrip, Syne2, Syne3, Syne4, Syngap1, Syngr4, Synj1, Synj2, Synj2bp, Synm, Synpo, Synpo2, Synrg, Syp, Sypl1, Sypl2, Sys1, Syt11,
Syt12, Syt2, Syt3, Syt7, Sytl3, Syvn1, Szrd1, Szt2, Taar6, Tab1, Tab2, Tacc2, Tacc3, Taco1, Tada1, Tada2a, Tada2b, Tada3, Taf1, Taf10, Taf11, Taf12, Taf13, Taf15, Taf1a,
Taf1b, Taf1d, Taf3, Taf4, Taf4b, Taf5, Taf5l, Taf6l, Taf7l2, Taf8, Taf9, Tafa5, Tagap, Tagln2, Tagln3, Tal2, Taldo1, Tamm41, Tanc1, Tanc2, Tango2, Tango6, Tank, Taok1, Taok2,
Taok3, Tap1, Tap2, Tapbp, Tapbpl, Tapt1, Tarbp1, Tarbp2, Tardbp, Tarm1, Tars1, Tars2, Tars3, Tas1r1, Tasor, Tasor2, Tasp1, Tatdn2, Tatdn3, Tax1bp1, Tbc1d1, Tbc1d10a, Tbc1d10b, Tbc1d10c, Tbc1d12,
Tbc1d13, Tbc1d14, Tbc1d15, Tbc1d16, Tbc1d17, Tbc1d19, Tbc1d2, Tbc1d20, Tbc1d22a, Tbc1d22b, Tbc1d23, Tbc1d24, Tbc1d25, Tbc1d31, Tbc1d32, Tbc1d4, Tbc1d5, Tbc1d7, Tbc1d8, Tbc1d9, Tbc1d9b, Tbca, Tbcb, Tbcc, Tbccd1,
Tbcd, Tbce, Tbcel, Tbck, Tbk1, Tbkbp1, Tbl1x, Tbl1xr1, Tbl2, Tbl3, Tbp, Tbpl1, Tbrg1, Tbrg4, Tbx15, Tbx3, Tbx4, Tc2n, Tcaim, Tcam1, Tcea1, Tcea2, Tcea3, Tceal8, Tceanc2,
Tcerg1, Tcf12, Tcf25, Tcf3, Tcf4, Tcf7, Tcf7l1, Tcf7l2, Tcfl5, Tchp, Tcirg1, Tcn2, Tcof1, Tcp1, Tcp11l1, Tcp11l2, Tcta, Tcte2, Tctn1, Tctn3, Tdg, Tdp1, Tdp2, Tdrd3, Tdrd7,
Tdrkh, Tdrp, Tead2, Tead3, Tec, Tecpr1, Tecpr2, Tecr, Tectb, Tedc2, Teddm2, Tef, Tefm, Tekt1, Telo2, Ten1, Tenm2, Tenm3, Tenm4, Tent2, Tent4a, Tent4b, Tent5b, Tent5c, Tent5d,
Tepsin, Terb1, Terb2, Terf1, Terf2, Terf2ip, Tert, Tes, Tesk1, Tesk2, Tesmin, Tet2, Tet3, Tex10, Tex12, Tex14, Tex15, Tex2, Tex261, Tex264, Tex30, Tex54, Tex9, Tfam, Tfap2b,
Tfap2c, Tfap4, Tfb1m, Tfb2m, Tfcp2, Tfcp2l1, Tfdp1, Tfdp2, Tfeb, Tff3, Tfg, Tfip11, Tfpt, Tfr2, Tfrc, Tgfa, Tgfb2, Tgfb3, Tgfbr1, Tgfbr2, Tgfbr3, Tgfbrap1, Tgif1, Tgif2, Tgm1,
Tgm2, Tgm5, Tgoln1, Tgs1, Tha1, Thada, Thap1, Thap12, Thap2, Thap4, Thap7, Thbd, Thbs3, Them4, Them5, Them6, Them7, Thg1l, Thnsl1, Thoc1, Thoc2, Thoc2l, Thoc3, Thoc6, Thoc7,
Thop1, Thpo, Thra, Thrap3, Thrb, Thrsp, Thsd1, Thsd4, Thsd7a, Thtpa, Thumpd1, Thumpd2, Thumpd3, Thyn1, Tia1, Tial1, Tiam1, Tiam2, Ticam1, Ticam2, Ticrr, Tie1, Tifa, Tigar, Tigd2,
Tigd3, Tigd5, Timcc, Timd2, Timeless, Timm10, Timm10b, Timm13, Timm17a, Timm17b, Timm21, Timm22, Timm23, Timm44, Timm50, Timm8b, Timm9, Timmdc1, Timp1, Tiparp, Tipin, Tirap, Tjap1, Tjp1, Tjp2,
Tjp3, Tkfc, Tkt, Tktl1, Tlcd1, Tlcd2, Tlcd3a, Tlcd4, Tldc2, Tle1, Tle2, Tle3, Tle4, Tle5, Tle6, Tlk1, Tlk2, Tll2, Tln1, Tlnrd1, Tlr11, Tlr3, Tlr4, Tlx2, Tm2d1,
Tm2d2, Tm2d3, Tm4sf19, Tm4sf4, Tm6sf1, Tm6sf2, Tm7sf2, Tm9sf1, Tm9sf2, Tm9sf3, Tm9sf4, Tma16, Tma7, Tmbim1, Tmbim4, Tmbim6, Tmc1, Tmc2, Tmc3, Tmc6, Tmc8, Tmcc1, Tmcc3, Tmco1, Tmco4,
Tmco6, Tmed1, Tmed10, Tmed2, Tmed3, Tmed4, Tmed5, Tmed6, Tmed7, Tmed8, Tmed9, Tmeff2, Tmem100, Tmem101, Tmem102, Tmem106a, Tmem106b, Tmem106c, Tmem107, Tmem108, Tmem109, Tmem11, Tmem115, Tmem116, Tmem120a,
Tmem120b, Tmem123, Tmem125, Tmem126a, Tmem126b, Tmem127, Tmem129, Tmem131, Tmem131l, Tmem132a, Tmem132c, Tmem135, Tmem140, Tmem141, Tmem143, Tmem144, Tmem147, Tmem14a, Tmem14c, Tmem150a, Tmem150c, Tmem151a, Tmem154, Tmem160, Tmem161a,
Tmem161b, Tmem163, Tmem164, Tmem165, Tmem167, Tmem167b, Tmem168, Tmem169, Tmem170b, Tmem171, Tmem175, Tmem176a, Tmem176b, Tmem177, Tmem178, Tmem179b, Tmem18, Tmem181a, Tmem183a, Tmem184a, Tmem184b, Tmem186, Tmem19, Tmem191, Tmem192,
Tmem198, Tmem200b, Tmem201, Tmem203, Tmem205, Tmem208, Tmem209, Tmem214, Tmem217, Tmem218, Tmem219, Tmem220, Tmem222, Tmem223, Tmem225, Tmem229a, Tmem229b, Tmem230, Tmem232, Tmem234, Tmem237, Tmem238, Tmem240, Tmem242, Tmem243,
Tmem245, Tmem248, Tmem25, Tmem256, Tmem258, Tmem259, Tmem260, Tmem263, Tmem266, Tmem267, Tmem268, Tmem271rt, Tmem33, Tmem35b, Tmem38a, Tmem38b, Tmem39a, Tmem39b, Tmem41a, Tmem41b, Tmem42, Tmem43, Tmem44, Tmem45b, Tmem47,
Tmem50a, Tmem50b, Tmem51, Tmem53, Tmem54, Tmem59, Tmem59l, Tmem60, Tmem62, Tmem63a, Tmem63b, Tmem63c, Tmem64, Tmem65, Tmem68, Tmem70, Tmem71, Tmem74, Tmem79, Tmem80, Tmem86a, Tmem86b, Tmem87a, Tmem87b, Tmem89,
Tmem8b, Tmem9, Tmem94, Tmem97, Tmem98, Tmem9b, Tmf1, Tmie, Tmod1, Tmod3, Tmpo, Tmppe, Tmprss4, Tmprss5, Tmprss6, Tmprss9, Tmsb10, Tmsb15b1, Tmsb15l, Tmt1a, Tmt1a3, Tmt1b, Tmtc2, Tmtc3, Tmtc4,
Tmub1, Tmub2, Tmx1, Tmx2, Tmx3, Tmx4, Tnc, Tnfaip1, Tnfaip2, Tnfaip3, Tnfaip6, Tnfaip8, Tnfaip8l1, Tnfaip8l2, Tnfaip8l3, Tnfrsf11b, Tnfrsf12a, Tnfrsf13c, Tnfrsf14, Tnfrsf18, Tnfrsf19, Tnfrsf1a, Tnfrsf21, Tnfrsf22, Tnfrsf23,
Tnfrsf26, Tnfsf12, Tnfsf13, Tnfsf13b, Tnfsf14, Tnfsf9, Tnfsfm13, Tnik, Tnip1, Tnip2, Tnk1, Tnk2, Tnks, Tnks2, Tnnc1, Tnni1, Tnpo1, Tnpo2, Tnpo3, Tnrc18, Tnrc6b, Tnrc6c, Tns1, Tns2, Tns3,
Tob1, Tob2, Toe1, Togaram1, Tollip, Tom1, Tom1l1, Tom1l2, Tomm20, Tomm20l, Tomm22, Tomm34, Tomm40, Tomm5, Tomm6, Tomm7, Tomm70a, Top1, Top1mt, Top2b, Top3a, Top3b, Top6bl, Topbp1, Topors,
Tor1a, Tor1aip1, Tor1aip2, Tor1b, Tor2a, Tor3a, Tox3, Tox4, Tpbg, Tpcn1, Tpd52l1, Tpd52l2, Tpgs2, Tph2, Tpi1, Tpk1, Tpm1, Tpm2, Tpm3, Tpm4, Tpmt, Tpp1, Tpp2, Tppp, Tppp3,
Tpr, Tpra1, Tprg1l, Tprkb, Tprn, Tpst1, Tpst2, Tpt1, Tpx2, Tra2a, Tra2b, Trabd, Trabd2b, Tradd, Traf2, Traf3, Traf3ip2, Traf3ip3, Traf4, Traf5, Traf6, Traf7, Trafd1, Traip, Traj44,
Trak1, Trak2, Tram1, Tram2, Trap1, Trappc1, Trappc10, Trappc11, Trappc12, Trappc13, Trappc14, Trappc2, Trappc2b, Trappc2l, Trappc3, Trappc4, Trappc5, Trappc6a, Trappc6b, Trappc8, Trappc9, Trav6-3, Trdmt1, Treh, Trem2,
Trem3, Trex1, Trf, Trhde, Triap1, Trib1, Trib2, Trib3, Trim11, Trim12c, Trim13, Trim14, Trim17, Trim2, Trim23, Trim24, Trim25, Trim26, Trim27, Trim28, Trim3, Trim30d, Trim32, Trim34a, Trim35,
Trim36, Trim37, Trim39, Trim41, Trim44, Trim45, Trim46, Trim47, Trim59, Trim6, Trim67, Trim68, Trim7, Trim80, Trio, Triobp, Trip10, Trip11, Trip12, Trip13, Trip4, Trip6, Triqk, Trir, Trit1,
Trmo, Trmt1, Trmt10a, Trmt10c, Trmt11, Trmt112, Trmt13, Trmt1l, Trmt2a, Trmt2b, Trmt44, Trmt6, Trmt61a, Trmt9b, Trmu, Trnau1ap, Trnp1, Trnt1, Troap, Trp53, Trp53bp1, Trp53bp2, Trp53i13, Trp53inp1, Trp53inp2,
Trp53rka, Trp53rkb, Trp73, Trpc4ap, Trpm1, Trpm2, Trpm4, Trpm7, Trpm8, Trpt1, Trpv2, Trpv4, Trrap, Trub1, Trub2, Tsacc, Tsc1, Tsc2, Tsc22d1, Tsc22d2, Tsc22d3, Tsc22d4, Tsen15, Tsen2, Tsen54,
Tsfm, Tsg101, Tsga10, Tshr, Tshz1, Tshz2, Tshz3, Tsku, Tsn, Tsnax, Tsnaxip1, Tspan13, Tspan14, Tspan15, Tspan17, Tspan2, Tspan31, Tspan32, Tspan33, Tspan4, Tspan5, Tspan9, Tspo, Tspyl1, Tspyl2,
Tsr1, Tsr2, Tsr3, Tssc4, Tssk6, Tst, Tstd1, Tstd2, Ttbk2, Ttc1, Ttc12, Ttc13, Ttc14, Ttc16, Ttc17, Ttc19, Ttc21a, Ttc21b, Ttc23, Ttc24, Ttc28, Ttc3, Ttc32, Ttc33, Ttc36,
Ttc38, Ttc39a, Ttc39b, Ttc39c, Ttc39d, Ttc4, Ttc41, Ttc5, Ttc7, Ttc8, Ttc9c, Ttf1, Ttf2, Tti1, Tti2, Ttk, Ttl, Ttll1, Ttll10, Ttll11, Ttll12, Ttll4, Ttll5, Ttll7, Ttll8,
Ttll9, Ttn, Ttpa, Ttr, Ttyh1, Ttyh2, Ttyh3, Tuba1a, Tuba1b, Tuba1c, Tuba4a, Tuba8, Tubb2a, Tubb2b, Tubb3, Tubb4b, Tubb5, Tubb6, Tubd1, Tube1, Tubg1, Tubg2, Tubgcp2, Tubgcp3, Tubgcp4,
Tubgcp5, Tubgcp6, Tufm, Tulp1, Tulp3, Tulp4, Tusc1, Tusc2, Tusc3, Tut1, Tut4, Tut7, Tvp23a, Tvp23b, Twf1, Twf2, Twnk, Twsg1, Txlna, Txlnb, Txlng, Txn2, Txndc11, Txndc12, Txndc16,
Txndc17, Txndc5, Txndc9, Txnip, Txnl1, Txnl4a, Txnl4b, Txnrd1, Txnrd2, Txnrd3, Tymp, Tyms, Tyrobp, Tysnd1, Tyw1, Tyw3, Tyw5, Tzmp1, U2af1, U2af1l4, U2af2, U2surp, Uaca, Uap1, Uap1l1,
Uba1, Uba2, Uba3, Uba5, Uba52, Uba6, Uba7, Ubac2, Ubald1, Ubald2, Ubap1, Ubap2, Ubap2l, Ubb, Ubc, Ube2a, Ube2b, Ube2c, Ube2d1, Ube2d2a, Ube2d3, Ube2e1, Ube2e2, Ube2e3, Ube2f,
Ube2g1, Ube2g2, Ube2h, Ube2i, Ube2j1, Ube2j2, Ube2k, Ube2l3, Ube2l6, Ube2m, Ube2n, Ube2q1, Ube2q2, Ube2r2, Ube2s, Ube2t, Ube2v1, Ube2v2, Ube2w, Ube2z, Ube3a, Ube3b, Ube3c, Ube4a, Ube4b,
Ubfd1, Ubl3, Ubl4a, Ubl5, Ubl7, Ublcp1, Ubn1, Ubn2, Ubp1, Ubqln1, Ubqln2, Ubqln4, Ubr1, Ubr2, Ubr4, Ubr5, Ubr7, Ubtd1, Ubtd2, Ubxn1, Ubxn10, Ubxn11, Ubxn2a, Ubxn2b, Ubxn4,
Ubxn6, Ubxn7, Ubxn8, Uchl1, Uchl3, Uchl5, Uck1, Uck2, Uckl1, Ucp2, Uevld, Ufd1, Ufl1, Ufm1, Ufsp1, Ufsp2, Ugdh, Uggt1, Uggt2, Ugp2, Ugt1a1, Ugt1a10, Ugt1a5, Ugt1a9, Ugt2b1,
Ugt2b35, Uhmk1, Uhrf1, Uhrf2, Ulbp1, Ulk1, Ulk2, Ulk3, Ulk4, Umad1, Unc119, Unc119b, Unc13a, Unc13b, Unc45a, Unc45b, Unc50, Unc5b, Unc5c, Unc5cl, Unc5d, Unc80, Unc93b1, Ung, Unk,
Unkl, Uox, Upb1, Upf1, Upf2, Upk1b, Upp1, Upp2, Uprt, Uqcc1, Uqcc2, Uqcc3, Uqcc4, Uqcc5, Uqcc6, Uqcr10, Uqcr11, Uqcrb, Uqcrc1, Uqcrc2, Uqcrfs1, Uqcrh, Uqcrq, Urad, Urah,
Urb1, Urb2, Urgcp, Uri1, Uroc1, Urod, Uros, Usb1, Use1, Usf1, Usf2, Usf3, Ushbp1, Uso1, Usp1, Usp10, Usp12, Usp13, Usp14, Usp15, Usp16, Usp18, Usp19, Usp2, Usp20,
Usp21, Usp22, Usp24, Usp25, Usp27x, Usp28, Usp29, Usp3, Usp30, Usp31, Usp32, Usp33, Usp34, Usp35, Usp36, Usp37, Usp38, Usp39, Usp4, Usp40, Usp42, Usp43, Usp45, Usp46, Usp47,
Usp48, Usp49, Usp5, Usp53, Usp6nl, Usp8, Usp9x, Uspl1, Utp11, Utp14a, Utp14b, Utp15, Utp18, Utp20, Utp23, Utp25, Utp3, Utp4, Utp6, Uty, Uvrag, Uvssa, Uxs1, Uxt, Vac14,
Vamp1, Vamp2, Vamp4, Vamp8, Vangl1, Vangl2, Vapa, Vapb, Vars1, Vars2, Vash1, Vash2, Vasp, Vat1, Vav2, Vav3, Vax2, Vcam1, Vcan, Vcl, Vcp, Vcpip1, Vcpkmt, Vdac1, Vdac2,
Vdac3, Vegfa, Vegfb, Vegfc, Vegfd, Vezf1, Vezt, Vgf, Vgll4, Vhl, Vill, Vim, Vip, Vipas39, Vipr2, Virma, Vkorc1, Vkorc1l1, Vldlr, Vma12, Vma21, Vma22, Vmac, Vmn1r26, Vmn1r4,
Vmp1, Vnn1, Vnn3, Vopp1, Vpreb1a, Vps11, Vps13a, Vps13b, Vps13c, Vps13d, Vps16, Vps18, Vps25, Vps26a, Vps26b, Vps26c, Vps28, Vps29, Vps33a, Vps33b, Vps35, Vps35l, Vps37a, Vps37b, Vps37c,
Vps41, Vps45, Vps4a, Vps4b, Vps50, Vps51, Vps53, Vps54, Vps72, Vps8, Vps9d1, Vrk1, Vrk2, Vrk3, Vsig10, Vsir, Vstm2a, Vstm2l, Vta1, Vti1a, Vti1b, Vtn, Vwa1, Vwa2, Vwa3a,
Vwa3b, Vwa5a, Vwa5b1, Vwa5b2, Vwa8, Vwc2l, Vwf, Wac, Wapl, Wars1, Wars2, Wasf1, Wasf2, Washc1, Washc2, Washc3, Washc4, Washc5, Wasl, Wbp1, Wbp11, Wbp1l, Wbp2, Wbp2nl, Wbp4,
Wdcp, Wdfy1, Wdfy2, Wdfy3, Wdfy4, Wdhd1, Wdpcp, Wdr1, Wdr11, Wdr12, Wdr13, Wdr17, Wdr18, Wdr19, Wdr25, Wdr26, Wdr3, Wdr31, Wdr33, Wdr35, Wdr36, Wdr37, Wdr38, Wdr4, Wdr41,
Wdr43, Wdr44, Wdr45b, Wdr46, Wdr47, Wdr48, Wdr5, Wdr53, Wdr54, Wdr55, Wdr59, Wdr5b, Wdr6, Wdr62, Wdr7, Wdr70, Wdr72, Wdr73, Wdr74, Wdr75, Wdr76, Wdr77, Wdr81, Wdr83, Wdr89,
Wdr90, Wdr91, Wdr93, Wdsub1, Wdtc1, Wee1, Wfdc1, Wfdc10, Wfdc12, Wfdc2, Wfdc3, Wfikkn1, Wfs1, Whamm, Whr1, Whrn, Wipf1, Wipf2, Wipf3, Wipi1, Wipi2, Wiz, Wnk2, Wnk4, Wnt10a,
Wnt10b, Wnt5a, Wnt5b, Wnt6, Wnt7a, Wnt7b, Wnt9a, Wrap53, Wrap73, Wrn, Wsb1, Wsb2, Wscd1, Wtap, Wwc2, Wwox, Wwp1, Wwp2, Wwtr1, Xab2, Xaf1, Xbp1, Xcl1, Xdh, Xk,
Xkr4, Xkr6, Xkr8, Xkr9, Xndc1, Xntrpc, Xpa, Xpc, Xpnpep1, Xpnpep3, Xpo1, Xpo5, Xpo6, Xpo7, Xpot, Xrcc1, Xrcc2, Xrcc3, Xrcc4, Xrcc5, Xrcc6, Xrn1, Xrn2, Xrra1, Xtbd1,
Xxylt1, Xylt1, Xylt2, Yae1d1, Yaf2, Yap1, Yars1, Yars2, Ybx1, Ybx2, Ydjc, Yeats2, Yeats4, Yes1, Yif1a, Yif1b, Yipf1, Yipf2, Yipf3, Yipf4, Yipf5, Yipf6, Yjefn3, Yju2, Yju2b,
Ylpm1, Yme1l1, Yod1, Ypel1, Ypel2, Ypel3, Ypel4, Ypel5, Yrdc, Ythdc1, Ythdf1, Ythdf2, Ythdf3, Ywhab, Ywhae, Ywhag, Ywhah, Ywhaq, Ywhaz, Yy1, Yy2, Zan, Zbed4, Zbed6, Zbp1,
Zbtb1, Zbtb10, Zbtb11, Zbtb12, Zbtb14, Zbtb16, Zbtb17, Zbtb18, Zbtb2, Zbtb20, Zbtb21, Zbtb22, Zbtb24, Zbtb25, Zbtb26, Zbtb33, Zbtb35, Zbtb37, Zbtb38, Zbtb40, Zbtb41, Zbtb43, Zbtb44, Zbtb45, Zbtb46,
Zbtb48, Zbtb49, Zbtb5, Zbtb6, Zbtb7a, Zbtb7b, Zbtb7c, Zbtb8b, Zbtb8os, Zbtb9, Zc2hc1a, Zc2hc1c, Zc3h10, Zc3h11a, Zc3h12a, Zc3h12c, Zc3h12d, Zc3h13, Zc3h14, Zc3h15, Zc3h18, Zc3h3, Zc3h4, Zc3h6, Zc3h7a,
Zc3h8, Zc3hav1, Zc3hav1l, Zc3hc1, Zc4h2, Zcchc10, Zcchc14, Zcchc17, Zcchc2, Zcchc24, Zcchc3, Zcchc4, Zcchc7, Zcchc8, Zcchc9, Zcrb1, Zcwpw1, Zdhhc12, Zdhhc13, Zdhhc14, Zdhhc16, Zdhhc17, Zdhhc18, Zdhhc21, Zdhhc23,
Zdhhc24, Zdhhc3, Zdhhc4, Zdhhc5, Zdhhc6, Zdhhc9, Zeb1, Zeb2, Zer1, Zfand1, Zfand2a, Zfand2b, Zfand3, Zfand4, Zfand5, Zfas1, Zfat, Zfc3h1, Zfhx2, Zfp1, Zfp1006, Zfp101, Zfp106, Zfp11, Zfp110,
Zfp111, Zfp112, Zfp113, Zfp119b, Zfp12, Zfp14, Zfp141, Zfp142, Zfp143, Zfp146, Zfp148, Zfp157, Zfp160, Zfp169, Zfp174, Zfp180, Zfp182, Zfp184, Zfp189, Zfp2, Zfp202, Zfp207, Zfp213, Zfp217, Zfp219,
Zfp235, Zfp236, Zfp239, Zfp24, Zfp248, Zfp251, Zfp26, Zfp260, Zfp263, Zfp266, Zfp27, Zfp273, Zfp275, Zfp276, Zfp277, Zfp28, Zfp280b, Zfp280c, Zfp280d, Zfp281, Zfp282, Zfp286, Zfp287, Zfp292, Zfp296,
Zfp316, Zfp318, Zfp322a, Zfp324, Zfp326, Zfp329, Zfp334, Zfp335, Zfp341, Zfp346, Zfp35, Zfp354a, Zfp354b, Zfp354c, Zfp358, Zfp36, Zfp362, Zfp365, Zfp367, Zfp369, Zfp36l1, Zfp36l2, Zfp37, Zfp383, Zfp384,
Zfp385b, Zfp386, Zfp395, Zfp397, Zfp40, Zfp407, Zfp408, Zfp41, Zfp410, Zfp414, Zfp422, Zfp426, Zfp428, Zfp438, Zfp444, Zfp446, Zfp455, Zfp456, Zfp457, Zfp458, Zfp459, Zfp46, Zfp467, Zfp472, Zfp473,
Zfp493, Zfp507, Zfp51, Zfp511, Zfp512, Zfp512b, Zfp513, Zfp516, Zfp518a, Zfp523, Zfp524, Zfp526, Zfp532, Zfp536, Zfp54, Zfp551, Zfp553, Zfp558, Zfp560, Zfp563, Zfp566, Zfp568, Zfp57, Zfp574, Zfp575,
Zfp579, Zfp58, Zfp580, Zfp592, Zfp593, Zfp593os, Zfp595, Zfp597, Zfp599, Zfp60, Zfp605, Zfp606, Zfp607b, Zfp609, Zfp61, Zfp612, Zfp617, Zfp619, Zfp62, Zfp622, Zfp623, Zfp628, Zfp629, Zfp637, Zfp638,
Zfp639, Zfp64, Zfp644, Zfp646, Zfp65, Zfp652, Zfp653, Zfp655, Zfp661, Zfp663, Zfp664, Zfp667, Zfp668, Zfp672, Zfp677, Zfp68, Zfp687, Zfp688, Zfp69, Zfp691, Zfp692, Zfp696, Zfp7, Zfp703, Zfp704,
Zfp706, Zfp707, Zfp708, Zfp709, Zfp710, Zfp712, Zfp715, Zfp719, Zfp729a, Zfp729b, Zfp738, Zfp740, Zfp746, Zfp747, Zfp747l1, Zfp748, Zfp750, Zfp758, Zfp759, Zfp760, Zfp763, Zfp764l1, Zfp768, Zfp771, Zfp777,
Zfp784, Zfp786, Zfp787, Zfp788, Zfp790, Zfp791, Zfp800, Zfp808, Zfp809, Zfp81, Zfp810, Zfp819, Zfp82, Zfp821, Zfp825, Zfp827, Zfp839, Zfp846, Zfp85, Zfp850, Zfp865, Zfp866, Zfp87, Zfp871, Zfp872,
Zfp874a, Zfp874b, Zfp9, Zfp90, Zfp91, Zfp93, Zfp933, Zfp935, Zfp936, Zfp938, Zfp94, Zfp941, Zfp942, Zfp943, Zfp944, Zfp946, Zfp948, Zfp949, Zfp951, Zfp953, Zfp956, Zfp958, Zfp959, Zfp960, Zfp961,
Zfp972, Zfp975, Zfp976, Zfp982, Zfp988, Zfp994, Zfp995, Zfpl1, Zfpm1, Zfpm2, Zfr, Zfr2, Zfyve16, Zfyve19, Zfyve21, Zfyve26, Zfyve27, Zfyve9, Zgpat, Zgrf1, Zhx1, Zhx2, Zhx3, Zic4, Zim1,
Zkscan1, Zkscan14, Zkscan2, Zkscan3, Zkscan5, Zkscan6, Zkscan8, Zmat1, Zmat2, Zmat3, Zmat5, Zmiz1, Zmiz2, Zmpste24, Zmym1, Zmym3, Zmym5, Zmym6, Zmynd11, Zmynd12, Zmynd15, Zmynd19, Zmynd8, Znfx1, Zng1,
Znhit1, Znhit3, Znhit6, Znrd2, Znrf1, Znrf2, Znrf3, Zpbp, Zpbp2, Zpr1, Zranb1, Zranb2, Zranb3, Zrsr2-ps1, Zscan12, Zscan21, Zscan22, Zscan25, Zscan29, Zswim4, Zswim5, Zswim6, Zswim7, Zswim8, Zswim9,
Zup1, Zw10, Zwilch, Zwint, Zxdc, Zyg11a, Zyg11b, Zyx, Zzef1, Zzz3
